GO term: regulation of centriole replication
Species: Homo sapiens
Database: Gene Ontology annotations
Description: Any process that modulates the frequency, rate or extent of the formation of a daughter centriole of an existing centriole.
Identifier: GO:0046599
Parent terms: is a regulation of centrosome duplication; is a regulation of organelle assembly
Regulates: regulates centriole replication
Child terms with annotated genes: negative regulation of centriole replication (7); positive regulation of centriole replication (11)
Aspect: biological process
Evidence codes: IBA biological aspect of ancestor; IDA direct assay; IMP mutant phenotype

Genes annotated directly (6):
- NPM1 (nucleophosmin 1): involved in, IMP PMID:20352051
- PLK2 (polo like kinase 2): involved in, IMP PMID:15242618; IDA PMID:19001868; IDA PMID:20352051; IDA PMID:20531387
- CPAP (centrosome assembly and centriole elongation protein): involved in, IMP PMID:20531387
- STIL (STIL centriolar assembly protein): involved in, IMP PMID:22020124
- SPICE1 (spindle and centriole associated protein 1): involved in, IMP PMID:20736305; IBA
- CEP76 (centrosomal protein 76): involved in, IMP PMID:19460342; IBA

Genes annotated directly: involved in, IBA (4):
- ALMS1 (ALMS1 centrosome and basal body associated protein)
- C10orf90 (chromosome 10 open reading frame 90)
- CEP295NL (CEP295 N-terminal like)
- CEP295 (centrosomal protein 295)

Further genes annotated to more specific terms (15):
- KAT2B (lysine acetyltransferase 2B)
- VPS4B (vacuolar protein sorting 4 homolog B)
- SAXO6 (stabilizer of axonemal microtubules 6)
- KAT2A (lysine acetyltransferase 2A)
- SASS6 (SAS-6 centriolar assembly protein)
- CCDC15 (coiled-coil domain containing 15)
- NUP62 (nucleoporin 62)
- TRIM37 (tripartite motif containing 37)
- POC1B (POC1 centriolar protein B)
- BRCA1 (BRCA1 DNA repair associated)
- CEP120 (centrosomal protein 120)
- PPP1R35 (protein phosphatase 1 regulatory subunit 35)
- PLK4 (polo like kinase 4)
- RBM14 (RNA binding motif protein 14)
- CDK5RAP2 (CDK5 regulatory subunit associated protein 2)
